# DNA synthesis involved in DNA repair (GO:0000731)

Organism: Danio rerio
Source: FishEnrichr library GO Biological Process 2018
Set type: genes annotated to a Gene Ontology biological process

Genes (9):
blm, brca2, dtl, pcna, poln, primpol, si:dkey-28b4, vcp, wrn
